Gene set: protein deubiquitination (GO:0016579)
Species: Caenorhabditis elegans
Database: WormEnrichr library GO Biological Process AutoRIF
Set type: genes linked to the term through PubMed papers that mention both

Genes (10):
- ego-1 (RNA-directed RNA polymerase)
- cyk-3 (Ubiquitin carboxyl-terminal hydrolase cyk-3)
- glr-1 (Glutamate receptor 1)
- wdr-48 (WD repeat-containing protein 48 homolog)
- lig-4 (DNA ligase IV)
- xpf-1 (DNA repair endonuclease XPF)
- drh-3 (Helicase ATP-binding domain-containing protein)
- ekl-1 (Tudor domain-containing protein)
- wdr-20 (WD repeat-containing protein 20 homolog;WD_REPEATS_REGION domain-containing protein)
- usp-46 (Ubiquitin carboxyl-terminal hydrolase 46)
